Gene list: Abnormal Body Wall Morphology (MP:0003385)
Species: Mus musculus
Database: Enrichr library KOMP2 Mouse Phenotypes 2022
Set type: genes associated with a phenotype
Resource: https://www.mousephenotype.org/

Genes (33):
Adamts1, Arhgap21, Ascc1, Axin2, Bmp1, Cdk20, Clec16a, Dnaaf3, Dnajb14, Fgf9, Fkbp4, Kdelr2, Ncoa2, Pcsk5, Ptov1, Rab34, Rai14, Rbm45, Rexo1, Shroom3, Slc35d1, Acat2, Sppl3, Strada, Tbc1d32,
Tctn3, Tmem147, Tspyl1, Tusc3, Ubap2l, Vars2, Vps37d, Vps4a
